# Oguchi disease-2

Organism: Drosophila melanogaster
Source: Alliance of Genome Resources disease annotations
Evidence codes: IEA electronic annotation

A congenital stationary night blindness characterized by congenital static night blindness, a golden or gray-white discoloration of the fundus that disappears in the dark-adapted state and typically normal function of all other visual functions that has material basis in homozygous mutation in the GRK1 gene on chromosome 13q34.

Associated genes (1):
- Gprk2 (G protein-coupled receptor kinase 2): implicated via orthology, IEA based on GRK1 (Hsa), Grk1 (Mmu)

Identifier: DOID:0110713
Synonyms: congenital stationary night blindness Oguchi type 2; CSNBO2; GRK1-RELATED DISORDERS
Parent terms: is a congenital stationary night blindness; is a autosomal recessive disease
